# calcium-independent cell-matrix adhesion

Organism: Rattus norvegicus
Source: Gene Ontology annotations
Aspect: biological process
Evidence codes: ISO sequence orthology

The binding of a cell to the extracellular matrix via adhesion molecules that do not require the presence of calcium for the interaction.

Genes annotated directly (3):
- Itgb1 (integrin subunit beta 1): acts upstream of or within, ISO
- Fn1 (fibronectin 1): acts upstream of or within, ISO
- Vwa2 (von Willebrand factor A domain containing 2): acts upstream of or within, ISO

Identifier: GO:0007161
Parent terms: is a cell-matrix adhesion
